Organism: Rattus norvegicus
Source: Rat Genome Database disease ontology annotations
Evidence codes: ISO sequence orthology; ISS sequence or structural similarity

Genes annotated directly (40):
- Acvr1 (activin A receptor type 1): ISO PMID:33443061
- Adamts10 (ADAM metallopeptidase with thrombospondin type 1 motif, 10): ISO from OMIA PMID:1428571
- Adamts17 (ADAM metallopeptidase with thrombospondin type 1 motif, 17): ISO from OMIA PMID:26277300
- Adipoq (adiponectin, C1Q and collagen domain containing): ISO PMID:22553514
- Adrb2 (adrenoceptor beta 2): onset, ISO PMID:16785856
- Apoe (apolipoprotein E): susceptibility, ISO PMID:17706090
- Bdnf (brain-derived neurotrophic factor): ISO PMID:21076359
- Card10 (caspase recruitment domain family, member 10): ISO from ClinVar PMID:27896285
- Cav1 (caveolin 1): ISO PMID:20835238; ISO PMID:24572674
- Cav2 (caveolin 2): ISO PMID:24572674
- Cdkn1a (cyclin-dependent kinase inhibitor 1A): susceptibility, ISO PMID:14738489
- Col6a3 (collagen type VI alpha 3 chain): ISO PMID:34143713
- Cyp1b1 (cytochrome P450, family 1, subfamily b, polypeptide 1): severity, ISO PMID:16319821 | susceptibility, ISO PMID:17563717; ISO PMID:18055790; ISO PMID:18483560
- Ddx3x (DEAD-box helicase 3, X-linked): ISO from ClinVar PMID:22722829
- Edn1 (endothelin 1): ISO PMID:22406080
- Eln (elastin): ISO PMID:1526740
- Esr2 (estrogen receptor 2): ISO PMID:18195227 | severity, ISO PMID:20399928
- Glul (glutamate-ammonia ligase): ISO PMID:22974818
- Gstm1 (glutathione S-transferase mu 1): susceptibility, ISO PMID:11040079
- Gstt1 (glutathione S-transferase theta 1): susceptibility, ISO PMID:23747403
- Gucy1a1 (guanylate cyclase 1 soluble subunit alpha 1): ISS from MouseDO
- Lamb2 (laminin subunit beta 2): ISO PMID:34143713
- Loxl1 (lysyl oxidase-like 1): ISO PMID:19098994
- Ltbp2 (latent transforming growth factor beta binding protein 2): ISO from ClinVar PMID:23401661
- Mbl2 (mannose binding lectin 2): ISO PMID:22335808
- Mmp1 (matrix metallopeptidase 1): ISO PMID:23441116
- Myoc (myocilin): ISO PMID:10196380; ISO from ClinVar PMID:10545602; ISO PMID:12447164; 13 more | severity, ISO PMID:11595024; ISO PMID:16431959 | susceptibility, ISO PMID:12189160; ISO PMID:19145250; ISO PMID:21655360; 1 more
- Nos3 (nitric oxide synthase 3): ISO PMID:20069064; ISO PMID:21245953; ISO PMID:9493554 | susceptibility, ISO PMID:19815736; ISO PMID:21670344; ISO PMID:22561696
- Ntm (neurotrimin): susceptibility, ISO PMID:22661486
- Ogg1 (8-oxoguanine DNA glycosylase): ISO PMID:23499241
- Opa1 (OPA1, mitochondrial dynamin like GTPase): ISO PMID:21552501
- Optn (optineurin): ISO from OMIM; ISO from ClinVar PMID:11834836 | susceptibility, ISO PMID:15226658; ISO PMID:15557444
- Pon1 (paraoxonase 1): susceptibility, ISO PMID:22553514
- Sod2 (superoxide dismutase 2): susceptibility, ISO PMID:23638916
- Tbk1 (TANK-binding kinase 1): ISO from ClinVar PMID:25700176
- Thbs1 (thrombospondin 1): ISO PMID:34143713
- Tlr4 (toll-like receptor 4): susceptibility, ISO PMID:22831837
- Tnf (tumor necrosis factor): ISO PMID:15557444
- Tp53 (tumor protein p53): susceptibility, ISO PMID:23049825
- Wdr36 (WD repeat domain 36): ISO PMID:16723468; ISO from ClinVar PMID:25741868 | susceptibility, ISO PMID:15677485

Shown not to apply (13):
- Wdr36 : no association, ISO PMID:16876519
- Cdkn1a : no association, ISO PMID:15807891
- Mmp9 (matrix metallopeptidase 9): no association, ISO PMID:20808730
- Gstt1 : no association, ISO PMID:23206929; ISO PMID:23827458
- Optn : no association, ISO PMID:19172505
- Nos3 : no association, ISO PMID:21245953
- Cav1 : no association, ISO PMID:22876122
- Loxl1 : no association, ISO PMID:18223248
- Gstm1 : no association, ISO PMID:12873455
- Opa1 : no association, ISO PMID:16785854; ISO PMID:17188046; ISO PMID:18079692
- Myoc : no association, ISO PMID:12215093
- Apoe : no association, ISO PMID:15525904
- Mmp1 : no association, ISO PMID:20808730

Further genes annotated to more specific terms (11):
Foxc1, Efemp1, Pax6, Vldlr, Nf1, Frem2, Fastkd1, Asb10, Ifih1, Kcnq2, Ntf4

Disease: primary open angle glaucoma
An open-angle glaucoma that is characterized by the absence of any apparent obstruction of aqueous outflow through the trabecular meshwork with gonioscopy, but often with elevated intraocular pressure.
Identifier: DOID:1070
Synonyms: chronic simple glaucoma; POAG
Parent terms: is a open-angle glaucoma
Child terms with annotated genes: juvenile glaucoma (10); Glaucoma 1, Open Angle, P (1); Glaucoma 1, Open Angle, F (1); Glaucoma 1, Open Angle, H (1); Glaucoma 1, Open Angle, B (1); Glaucoma 1, Open Angle, E (1); Glaucoma 1, Open Angle, O (1); Glaucoma 1, Open Angle, G (1)
